Organism: Xenopus laevis
Source: Alliance of Genome Resources disease annotations
Further genes annotated only to more specific terms: 6404
Evidence codes: IEA electronic annotation

Associated genes (2):
- cog7.L (component of oligomeric golgi complex 7 L homeolog): implicated via orthology, IEA based on COG7 (Hsa)
- cog7.S (component of oligomeric golgi complex 7 S homeolog): implicated via orthology, IEA based on COG7 (Hsa)

Disease: genetic disease
A disease that has material basis in genetic variations in the human genome.
Identifier: DOID:630
Synonyms: genetic diseases; Genetic Disorder; genetic disorders; Hereditary Disease; Hereditary Diseases; HEREDITARY DISORDER
Parent terms: is a Congenital, Hereditary, and Neonatal Diseases and Abnormalities
Child terms with annotated genes: monogenic disease (5298); hereditary lymphedema (20); progressive familial intrahepatic cholestasis (16); chromosomal disease (195); familial hypertrophic cardiomyopathy (49); polygenic disease (93); Cenani-Lenz syndactyly syndrome (2); advanced sleep phase syndrome 3 (2); frontotemporal dementia and/or amyotrophic lateral sclerosis 3 (1); frontotemporal dementia and/or amyotrophic lateral sclerosis 4 (2); atrial heart septal defect 3 (2); atrial heart septal defect 4 (1); cataract 27 (2); brachydactyly type B1 (2); brachydactyly type E1 (2); brachydactyly type B2 (2); brachydactyly type E2 (2); brachydactyly type A1C (2); brachydactyly type A1D (2); thalassemia (49); primary hypertrophic osteoarthropathy (4); Marfan syndrome (20); Kallmann syndrome (10); inherited metabolic disorder (2070); Nervous System Heredodegenerative Disorders (939); Hereditary Eye Diseases (497); Familial Hemophagocytic Lymphohistiocytoses (5); Laminopathies (16); Hereditary Neoplastic Syndromes (207); Genetic Skin Diseases (591); Dwarfism (146); Congenital Pain Insensitivity (8)
